Gene list: tel2
Species: Homo sapiens
Database: Harmonizome dataset GeneRIF Biological Term Annotations
Set type: biological term
Association: gene-biological term associations from literature-supported statements describing functions of genes
Measurement: association by literature curation

Genes (13):
- BARD1 (BRCA1 associated RING domain 1)
- SMG1 (SMG1 nonsense mediated mRNA decay associated PI3K related kinase)
- TTI1 (TELO2 interacting protein 1)
- ETS1 (ETS proto-oncogene 1, transcription factor)
- BRCA1 (BRCA1 DNA repair associated)
- ETV7 (ETS variant transcription factor 7)
- ATR (ATR checkpoint kinase)
- ETV6 (ETS variant transcription factor 6)
- TELO2 (telomere maintenance 2)
- CSNK2A1 (casein kinase 2 alpha 1)
- MTOR (mechanistic target of rapamycin kinase)
- ETS2 (ETS proto-oncogene 2, transcription factor)
- ATM (ATM serine/threonine kinase)
